Organism: Homo sapiens
Source: Enrichr library Elsevier Pathway Collection
Set type: genes taking part in a curated pathway
Resource: http://www.transgene.ru/disease-pathways/

Genes (11):
- AR (androgen receptor)
- SLC2A5 (solute carrier family 2 member 5)
- SGK1 (serum/glucocorticoid regulated kinase 1)
- SLC43A2 (solute carrier family 43 member 2)
- MTOR (mechanistic target of rapamycin kinase)
- TSC2 (TSC complex subunit 2)
- SLC2A4 (solute carrier family 2 member 4)
- SLC1A1 (solute carrier family 1 member 1)
- FOXO3 (forkhead box O3)
- CCND1 (cyclin D1)
- PDPK1 (3-phosphoinositide dependent protein kinase 1)

Gene set: Androgen Receptor/SGK1 Signaling
